GO term: phosphatase activator activity
Species: Candidozyma auris
Database: Gene Ontology annotations
Description: Binds to and increases the activity of a phosphatase.
Identifier: GO:0019211
Parent terms: is a enzyme activator activity; is a phosphatase regulator activity
Child terms with annotated genes: protein phosphatase activator activity (1)
Aspect: molecular function
Evidence codes: IEA electronic annotation

Genes annotated directly: enables, IEA (4):
- B9J08_003816
- CJI97_003889
- B9J08_002672
- CJI97_002725

Further genes annotated to more specific terms (1):
- B9J08_000733
